microRNA set: Prostate cancer
Species: Mus musculus
Database: miEAA, KEGG mature

microRNAs (247):
mmu-miR-188-5p, mmu-miR-329-3p, mmu-miR-3965, mmu-miR-466e-3p, mmu-miR-466i-5p, mmu-miR-466l-3p, mmu-miR-126a-5p, mmu-miR-340-5p, mmu-miR-9-5p, mmu-miR-429-3p, mmu-miR-466c-3p, mmu-miR-15a-5p, mmu-miR-3106-5p, mmu-miR-466p-3p, mmu-miR-320-3p, mmu-miR-99b-5p, mmu-miR-23a-5p, mmu-miR-344d-3p, mmu-miR-185-5p, mmu-miR-3068-5p, mmu-miR-466o-3p, mmu-miR-1a-3p, mmu-miR-697, mmu-miR-491-5p, mmu-miR-291b-3p,
mmu-miR-133a-3p, mmu-miR-466d-5p, mmu-miR-1264-3p, mmu-miR-466f-5p, mmu-miR-30e-5p, mmu-miR-1983, mmu-miR-3971, mmu-miR-495-3p, mmu-miR-466a-3p, mmu-miR-1968-5p, mmu-miR-210-3p, mmu-miR-370-3p, mmu-miR-5133, mmu-miR-31-5p, mmu-miR-291a-3p, mmu-miR-181c-3p, mmu-miR-539-3p, mmu-miR-466b-3p, mmu-miR-758-3p, mmu-miR-7a-5p, mmu-miR-34a-5p, mmu-miR-1897-5p, mmu-miR-669m-3p, mmu-miR-3087-3p, mmu-miR-298-5p,
mmu-miR-369-3p, mmu-miR-295-3p, mmu-miR-351-5p, mmu-miR-200b-3p, mmu-miR-302a-3p, mmu-miR-29b-1-5p, mmu-miR-466h-5p, mmu-miR-96-3p, mmu-miR-466a-5p, mmu-miR-873a-5p, mmu-miR-152-3p, mmu-miR-703, mmu-miR-129-2-3p, mmu-miR-216a-5p, mmu-miR-3088-3p, mmu-miR-590-3p, mmu-miR-143-3p, mmu-miR-205-5p, mmu-miR-208b-3p, mmu-miR-1907, mmu-miR-425-5p, mmu-miR-26b-5p, mmu-miR-200a-3p, mmu-miR-3065-5p, mmu-miR-136-5p,
mmu-miR-5101, mmu-miR-345-3p, mmu-miR-878-5p, mmu-miR-129-5p, mmu-miR-296-3p, mmu-miR-19b-3p, mmu-miR-30c-5p, mmu-miR-324-3p, mmu-miR-148a-3p, mmu-miR-223-3p, mmu-miR-181a-5p, mmu-miR-141-3p, mmu-miR-365-3p, mmu-miR-5110, mmu-miR-466f-3p, mmu-miR-546, mmu-miR-29a-3p, mmu-miR-122-5p, mmu-miR-466n-5p, mmu-miR-410-3p, mmu-miR-344f-3p, mmu-miR-219a-5p, mmu-miR-3057-3p, mmu-miR-149-5p, mmu-miR-199a-3p,
mmu-miR-346-3p, mmu-miR-129-1-3p, mmu-miR-1199-5p, mmu-miR-380-3p, mmu-miR-344e-3p, mmu-miR-692, mmu-miR-2183, mmu-miR-466n-3p, mmu-miR-687, mmu-miR-301b-3p, mmu-miR-19a-3p, mmu-miR-224-5p, mmu-miR-1941-3p, mmu-miR-29c-3p, mmu-miR-139-5p, mmu-miR-182-5p, mmu-miR-669a-3-3p, mmu-miR-759, mmu-miR-1904, mmu-miR-434-3p, mmu-miR-145a-5p, mmu-miR-3077-3p, mmu-miR-381-3p, mmu-miR-335-5p, mmu-miR-466m-5p,
mmu-miR-3074-2-3p, mmu-miR-1190, mmu-miR-10a-3p, mmu-miR-29b-3p, mmu-miR-1912-3p, mmu-miR-466e-5p, mmu-miR-1192, mmu-miR-543-3p, mmu-miR-466l-5p, mmu-miR-541-5p, mmu-miR-208a-5p, mmu-miR-1927, mmu-miR-217-5p, mmu-miR-466g, mmu-miR-494-3p, mmu-miR-669c-3p, mmu-miR-466j, mmu-miR-10b-5p, mmu-miR-126a-3p, mmu-miR-486a-5p, mmu-miR-378a-3p, mmu-miR-221-3p, mmu-miR-669b-5p, mmu-miR-335-3p, mmu-miR-712-5p,
mmu-miR-30a-5p, mmu-miR-451a, mmu-miR-669o-3p, mmu-miR-24-3p, mmu-let-7b-5p, mmu-miR-497a-5p, mmu-miR-338-3p, mmu-miR-466q, mmu-miR-669m-5p, mmu-miR-146b-5p, mmu-miR-362-3p, mmu-miR-3105-3p, mmu-miR-344-3p, mmu-miR-669a-3p, mmu-miR-1896, mmu-miR-15b-5p, mmu-miR-1936, mmu-miR-466i-3p, mmu-miR-208a-3p, mmu-miR-195a-5p, mmu-miR-669f-3p, mmu-miR-680, mmu-miR-128-3p, mmu-miR-188-3p, mmu-miR-499-5p,
mmu-miR-463-3p, mmu-miR-467g, mmu-miR-342-5p, mmu-miR-547-3p, mmu-miR-3064-5p, mmu-miR-3473a, mmu-miR-433-3p, mmu-miR-467f, mmu-miR-5116, mmu-miR-666-3p, mmu-miR-26a-5p, mmu-miR-322-5p, mmu-miR-3078-5p, mmu-miR-568, mmu-miR-466d-3p, mmu-miR-132-3p, mmu-miR-1187, mmu-miR-374b-5p, mmu-miR-466m-3p, mmu-miR-20a-5p, mmu-miR-1b-5p, mmu-miR-302d-3p, mmu-miR-151-5p, mmu-miR-16-5p, mmu-miR-150-5p,
mmu-miR-155-5p, mmu-miR-1958, mmu-miR-696, mmu-miR-21a-5p, mmu-miR-590-5p, mmu-miR-101a-3p, mmu-miR-3090-5p, mmu-miR-124-3p, mmu-miR-3095-5p, mmu-miR-466k, mmu-miR-1195, mmu-miR-3098-3p, mmu-miR-377-3p, mmu-miR-449a-5p, mmu-miR-204-5p, mmu-miR-214-3p, mmu-miR-694, mmu-miR-503-5p, mmu-miR-717, mmu-miR-3085-3p, mmu-miR-27a-3p, mmu-miR-466p-5p, mmu-miR-18a-5p, mmu-miR-5114, mmu-miR-144-3p,
mmu-miR-3089-5p, mmu-miR-200c-3p, mmu-miR-709, mmu-miR-212-3p, mmu-miR-7b-5p, mmu-miR-103-3p, mmu-miR-3475-3p, mmu-miR-17-5p, mmu-miR-138-5p, mmu-miR-297a-5p, mmu-miR-342-3p, mmu-miR-362-5p, mmu-miR-203-5p, mmu-miR-134-5p, mmu-miR-222-3p, mmu-miR-294-3p, mmu-miR-297b-3p, mmu-miR-1898, mmu-miR-301a-3p, mmu-miR-27a-5p, mmu-miR-412-3p, mmu-miR-690
